Thrixopelma sp.: curated Gene Ontology annotations
Source: UniProt-GOA
Evidence codes: IDA direct assay

sodium channel inhibitor activity (molecular function, GO:0019871)
- P0DRJ3 (Mu-theraphotoxin-Tsp1a): enables, IDA PMID:34423271

toxin activity (molecular function, GO:0090729)
- P0DRJ3: enables, IDA PMID:34423271

venom-mediated inhibition of voltage-gated sodium channel activity (biological process, GO:0044493)
- P0DRJ3: involved in, IDA PMID:34423271

venom-mediated perturbation of transmission of nerve impulse (biological process, GO:0044487)
- P0DRJ3: involved in, IDA PMID:34423271

venom-mediated suppression of sensory perception of pain (biological process, GO:0044741)
- P0DRJ3: involved in, IDA PMID:34423271

extracellular region (cellular component, GO:0005576)
- P0DRJ3: located in, IDA PMID:34423271
